Organism: Mus musculus
Source: miEAA, miRTarBase mature

microRNAs (17):
mmu-miR-105, mmu-miR-150-5p, mmu-miR-1971, mmu-miR-1981-5p, mmu-miR-291a-3p, mmu-miR-294-3p, mmu-miR-295-3p, mmu-miR-302a-3p, mmu-miR-302b-3p, mmu-miR-302d-3p, mmu-miR-3087-3p, mmu-miR-3110-5p, mmu-miR-3113-5p, mmu-miR-3470b, mmu-miR-5125, mmu-miR-5127, mmu-miR-687

microRNA set: Chek2
